PMC6828744 F1
Homo sapiens, Enrichr library PFOCR Pathways 2023

Study: PMC6828744
Set type: genes read from a pathway figure of a published paper
Resource: https://pfocr.wikipathways.org/

Genes (26):
AIM2 CGAS IFI16 IFI203 IFI203-PS IFI204 IFI205 IFI206 IFI207 IFI208 IFI209 IFI211 IFI213 IFI214 IRF3 IRF7 MAVS MNDAL TANK TBK1 TLR3 TLR7 TLR8 TLR9 TRAF3
TRIM25
